Set: macular degeneration
Species: Homo sapiens
Database: Harmonizome dataset DISEASES Experimental Gene-Disease Association Evidence Scores
Description: A retinal degeneration characterized by gradual deterioration of light-sensing cells in the tissues at the back of the eye; symptoms include vision loss. (Human Disease Ontology, DOID_4448)
Set type: disease
Association: gene-disease associations by integrating evidence from experimental studies
Measurement: genetic association by data aggregation from genome-wide association and other genetic association studies

Genes (40):
- CFH (complement factor H)
- HTRA1 (HtrA serine peptidase 1)
- SKIC2 (SKI2 subunit of superkiller complex)
- CFB (complement factor B)
- APOC1 (apolipoprotein C1)
- COL8A1 (collagen type VIII alpha 1 chain)
- TNFRSF10A (TNF receptor superfamily member 10a)
- NOTCH4 (notch receptor 4)
- IER3 (immediate early response 3)
- SLC16A8 (solute carrier family 16 member 8)
- LIPC (lipase C, hepatic type)
- TGFBR1 (transforming growth factor beta receptor 1)
- MCUB (mitochondrial calcium uniporter dominant negative subunit beta)
- RAD51B (RAD51 paralog B)
- NELFE (negative elongation factor complex member E)
- CFI (complement factor I)
- ATF6B (activating transcription factor 6 beta)
- TNXB (tenascin XB)
- ADAMTS9 (ADAM metallopeptidase with thrombospondin type 1 motif 9)
- CETP (cholesteryl ester transfer protein)
- VEGFA (vascular endothelial growth factor A)
- FRK (fyn related Src family tyrosine kinase)
- C3 (complement C3)
- B3GLCT (beta 3-glucosyltransferase)
- REST (RE1 silencing transcription factor)
- NT5DC1 (5'-nucleotidase domain containing 1)
- COL10A1 (collagen type X alpha 1 chain)
- MCHR2 (melanin concentrating hormone receptor 2)
- NECTIN2 (nectin cell adhesion molecule 2)
- NDST4 (N-deacetylase and N-sulfotransferase 4)
- TOMM40 (translocase of outer mitochondrial membrane 40)
- MBL2 (mannose binding lectin 2)
- SCPEP1 (serine carboxypeptidase 1)
- TYR (tyrosinase)
- MIR29B2CHG (MIR29B2 and MIR29C host gene)
- NMRK2 (nicotinamide riboside kinase 2)
- POSTN (periostin)
- RAB30 (RAB30, member RAS oncogene family)
- CLIC5 (CLIC family member 5)
- GLI3 (GLI family zinc finger 3)
